Organism: Danio rerio
Source: Alliance of Genome Resources disease annotations
Evidence codes: IEA electronic annotation

Associated genes (3):
- tp53 (tumor protein p53): marker via orthology, IEA based on TP53 (Hsa)
- tfr1a (transferrin receptor 1a): marker via orthology, IEA based on TFRC (Hsa)
- tfr1b (transferrin receptor 1b): marker via orthology, IEA based on TFRC (Hsa)

Further genes annotated to more specific terms (1):
stk11

Disease: cervical adenocarcinoma
A cervix carcinoma that derives from epithelial cells of glandular origin.
Identifier: DOID:3702
Synonyms: adenocarcinoma cervix uteri; adenocarcinoma of cervix; adenocarcinoma of the uterine cervix
Parent terms: is a cervix carcinoma; is a adenocarcinoma
Child terms with annotated genes: cervical mucinous adenocarcinoma (1)
